GO term: positive regulation of lamellipodium assembly
Species: Macaca mulatta
Database: Gene Ontology annotations
Description: Any process that increases the rate, frequency or extent of the formation of a lamellipodium, a thin sheetlike extension of the surface of a migrating cell.
Identifier: GO:0010592
Parent terms: is a regulation of lamellipodium assembly; is a positive regulation of plasma membrane bounded cell projection assembly; is a positive regulation of lamellipodium organization
Regulates: positively regulates lamellipodium assembly
Aspect: biological process
Evidence codes: IBA biological aspect of ancestor; IEA electronic annotation; ISS sequence or structural similarity

Genes annotated directly (4):
- AKIRIN1 (akirin 1): involved in, IBA; IEA
- BRK1 (BRICK1 subunit of SCAR/WAVE actin nucleating complex): involved in, IBA; IEA
- MSTN (myostatin): involved in, IEA; ISS
- RAC2 (Rac family small GTPase 2): involved in, IBA; IEA

Genes annotated directly: involved in, IEA (13):
ACTR2, ACTR3, AVIL, CARMIL2, CDC42, CYFIP1, FSCN1, NCKAP1, PIK3R1, PLCE1, TLR9, WASF2, WNT1
